Sylvilagus transitionalis: curated Gene Ontology annotations
Source: UniProt-GOA
Evidence codes: ISS sequence or structural similarity

mitochondrial inner membrane (cellular component, GO:0005743)
- MT-CYB (Cytochrome b): located in, ISS
